increased cellular sterol ester level
Schizosaccharomyces pombe, PomBase single-locus phenotype annotations

A cell phenotype observed in the vegetative growth phase of the life cycle in which the amount of one or more sterol esters measured in a cell is higher than normal.

Identifier: FYPO:0002235
Synonyms: increased cellular sterol ester level during vegetative growth
Parent terms: is a increased level of substance in cell during vegetative growth

Genes whose perturbation gives this phenotype (2):
- cbf11 (DNA-binding transcription factor, CBF1/Su(H)/LAG-1 family Cbf11): cbf11delta (deletion, Chromatography) PMID:38780300
- ptl1 (triacylglycerol lipase Ptl1): ptl1delta (deletion, Substance quantification) PMID:22592553
